# neurodevelopmental disorder with microcephaly, impaired language, and gait abnormalities

Organism: Homo sapiens
Source: GenCC gene-disease validity submissions

Genes (1):
- NARS1 (asparaginyl-tRNA synthetase 1): moderate (autosomal recessive, Ambry Genetics); moderate (autosomal recessive, ClinGen) PMID:32303649 PMID:32738225; strong (autosomal recessive, Labcorp Genetics (formerly Invitae)) PMID:32738225; strong (autosomal recessive, PanelApp Australia) PMID:32738225

Identifier: MONDO:0100348
